# phenylalanine metabolism

Organism: Homo sapiens
Source: Harmonizome dataset KEGG Pathways
Set type: pathway
Association: protein-pathway associations from curated pathways
Measurement: association by literature curation

The chemical reactions and pathways involving L-phenylalanine, the L-enantiomer of 2-amino-3-phenylpropanoic acid, i.e. (2S)-2-amino-3-phenylpropanoic acid. (Gene Ontology, GO_0006558)

Genes (24):
ALDH1A3, ALDH3A1, ALDH3B1, ALDH3B2, AOC2, AOC3, DDC, EPX, ESCO1, ESCO2, GOT1, GOT2, HPD, LPO, MAOA, MAOB, MIF, MPO, NAA80, PNPLA3, PRDX6, SH3GLB1, TAT, TPO

Link: http://www.genome.jp/kegg/pathway/hsa/hsa00360.html
